Organism: Homo sapiens
Source: LncTarD

Positively regulated targets (1):
- MAPK14 (mitogen-activated protein kinase 14): Malignant glioma, phosphorylation, cell proliferation(+);cell migration(+); PMID 30556882

Regulator (lncRNA or gene): ELL2 (elongation factor for RNA polymerase II 2)
